# HP_PREMATURE_SKIN_WRINKLING

Organism: Homo sapiens
Source: MSigDB 2026.2.Hs, Human Phenotype Ontology

Premature skin wrinkling. The presence of an increased degree of wrinkling (irregular folds and indentations) of the skin as compared with age-related norms. [https://orcid.org/0000-0002-0736-9199]

Members (76):
- ABCC6 (ATP binding cassette subfamily C member 6)
- ACD (ACD shelterin complex subunit and telomerase recruitment factor)
- ADAMTS2 (ADAM metallopeptidase with thrombospondin type 1 motif 2)
- ADAMTSL2 (ADAMTS like 2)
- ALDH18A1 (aldehyde dehydrogenase 18 family member A1)
- ALG8 (ALG8 alpha-1,3-glucosyltransferase)
- AP2M1 (adaptor related protein complex 2 subunit mu 1)
- ARID2 (AT-rich interaction domain 2)
- ATP6V0A2 (ATPase H+ transporting V0 subunit a2)
- ATP6V1A (ATPase H+ transporting V1 subunit A)
- ATP6V1E1 (ATPase H+ transporting V1 subunit E1)
- BRAF (B-Raf proto-oncogene, serine/threonine kinase)
- BUD13 (BUD13 spliceosome associated protein)
- C1R (complement C1r)
- CAV1 (caveolin 1)
- CDH11 (cadherin 11)
- CFTR (CF transmembrane conductance regulator)
- CHD2 (chromodomain helicase DNA binding protein 2)
- CHST14 (carbohydrate sulfotransferase 14)
- COG5 (component of oligomeric golgi complex 5)
- COG7 (component of oligomeric golgi complex 7)
- COL3A1 (collagen type III alpha 1 chain)
- CSTA (cystatin A)
- DKC1 (dyskerin pseudouridine synthase 1)
- DSE (dermatan sulfate epimerase)
- EDA (ectodysplasin A)
- EDAR (ectodysplasin A receptor)
- EDARADD (EDAR associated via death domain)
- ELN (elastin)
- EMILIN1 (elastin microfibril interfacer 1)
- ENPP1 (ectonucleotide pyrophosphatase/phosphodiesterase 1)
- FBLN5 (fibulin 5)
- FBXO22 (F-box protein 22)
- FGFR2 (fibroblast growth factor receptor 2)
- FGFR3 (fibroblast growth factor receptor 3)
- GORAB (golgin, RAB6 interacting)
- H4C5 (H4 clustered histone 5)
- IKBKG (inhibitor of nuclear factor kappa B kinase regulatory subunit gamma)
- KCNJ6 (potassium inwardly rectifying channel subfamily J member 6)
- KRAS (KRas proto-oncogene, GTPase)
- LIFR (LIF receptor subunit alpha)
- LMNA (lamin A/C)
- LZTR1 (leucine zipper like post translational regulator 1)
- MAP2K1 (mitogen-activated protein kinase kinase 1)
- MAP2K2 (mitogen-activated protein kinase kinase 2)
- MED12 (mediator complex subunit 12)
- MRAS (muscle RAS oncogene homolog)
- MRPS2 (mitochondrial ribosomal protein S2)
- NAA10 (N-alpha-acetyltransferase 10, NatA catalytic subunit)
- NEXMIF (neurite extension and migration factor)
- PARN (poly(A)-specific ribonuclease)
- PIK3R1 (phosphoinositide-3-kinase regulatory subunit 1)
- PLOD1 (procollagen-lysine,2-oxoglutarate 5-dioxygenase 1)
- POLR3A (RNA polymerase III subunit A)
- PTEN (phosphatase and tensin homolog)
- PTPN11 (protein tyrosine phosphatase non-receptor type 11)
- PYCR1 (pyrroline-5-carboxylate reductase 1)
- RAF1 (Raf-1 proto-oncogene, serine/threonine kinase)
- RIT1 (Ras like without CAAX 1)
- RTEL1 (regulator of telomere elongation helicase 1)
- SCN1A (sodium voltage-gated channel alpha subunit 1)
- SLC25A24 (solute carrier family 25 member 24)
- SLC2A1 (solute carrier family 2 member 1)
- SLC6A1 (solute carrier family 6 member 1)
- SMARCA2 (SWI/SNF related BAF chromatin remodeling complex subunit ATPase 2)
- SYNGAP1 (synaptic Ras GTPase activating protein 1)
- TALDO1 (transaldolase 1)
- TBL1XR1 (TBL1X/Y related 1)
- TERC (telomerase RNA component)
- TERT (telomerase reverse transcriptase)
- TGM5 (transglutaminase 5)
- TINF2 (TERF1 interacting nuclear factor 2)
- TOR1A (torsin family 1 member A)
- TWIST2 (twist family bHLH transcription factor 2)
- ZMPSTE24 (zinc metallopeptidase STE24)
- ZNF469 (zinc finger protein 469)

Exact source: HP:0100678
